Gene list: TRANSPORT VESICLE
Species: Homo sapiens
Database: Enrichr library COMPARTMENTS Curated 2025
Set type: proteins located in a subcellular compartment
Resource: https://compartments.jensenlab.org/Search

Genes (304):
HCK, YIPF1, GOSR2, STX5, RAB27B, NTF4, TMEM230, LLGL1, BLOC1S3, ANXA13, SSPN, RAB12, KLHL12, CNIH2, STX11, RAB1B, SYT6, SYTL2, VAMP4, APH1B, SEPTIN1, PPT1, RAB40A, SEC23A, BSN,
STX1A, HLA-DQA2, TMEM163, AP1S2, ATP6V1G3, SYPL2, DOC2A, SPG21, STX10, UNC13C, BET1, SYT9, SYTL1, STON2, NKD2, SEMA4C, BLOC1S6, HLA-DQB2, SYT8, RAB26, AFTPH, SEPTIN4, RAB3IL1, FGFR3, TMED2,
CNST, COPB2, KDELR3, AQP2, SLC18B1, AP1S1, ICA1, RNF112, SYTL3, RAB3B, CAV2, INS, SYT15, AREG, MYOF, AP1G2, SLC4A8, BORCS5, CLN3, COPS4, AP4B1, TPRG1L, CD74, SLC30A3, SEC16A,
GPRIN1, SLC32A1, PDCD6, YIPF3, SEC31A, STX19, SYNDIG1, SYN2, COPB1, M6PR, SYT17, EEF1AKMT4-ECE2, BRSK1, SLC18A3, HLA-DRB3, HLA-DRA, SEPTIN5, KDELR1, VAMP1, DMXL2, GIPC1, NRSN2, PLEKHF2, SYT3, RAB11A,
AZIN2, TGFA, RAB3C, RAB13, SYT5, COPG1, VAMP3, SLC30A5, TMED7, ATP2B1, SV2C, RAB6A, RAB40AL, SNAP91, SV2B, SEC16B, FGFRL1, CNIH3, SNCAIP, AP2A1, KIF1B, PTPRN2, SYN3, SLC17A8, SLC35G2,
KIRREL3, SURF4, HLA-DRB1, MCTP2, RAB8A, SV2A, ATP6V1G2, HCRT, HLA-F, SEC22B, AP1M1, GOLGA8B, PLPPR3, COPZ1, TMEM168, UNC13D, SYT7, LAPTM5, SAR1A, RAB3A, ATP6V1G1, GOPC, PEF1, STX2, STX3,
FGFR4, PRRT2, NRSN1, TMED3, CLTA, LGI3, BIN1, ANKRD27, SPX, CRISPLD2, MCFD2, SEC13, SYTL4, GALNT18, RAB3D, CHORDC1, UNC13A, SLC17A7, CLTB, PICK1, SEC24D, PTPRS, SYTL5, FURIN, RAB43,
ERG28, GOSR1, AP1B1, GOLIM4, GABRA2, STX6, COPE, HLA-DPA1, AP3S1, AP1AR, FER1L5, TRIP11, SAR1B, SEC24C, NCALD, NTS, CA4, SLC5A7, USO1, HLA-C, SYT4, ATP7A, HLA-E, CLCN5, NGF,
CIDEB, BGN, ATP13A2, STX7, HLA-A, OTOF, SLC18A1, RAB10, STEAP2, CLCN4, SYNPR, SYN1, NTF3, TGOLN2, SYNGR3, VAMP2, CLBA1, MCTP1, IGF1, SYP, SYPL1, COPZ2, GRIA1, AMPH, RPH3A,
SYT10, B2M, UNC13B, AP1M2, VTI1A, STON1, COPS5, RAB14, CPA4, RAB9A, SVOP, SEC24B, SYT12, SEC23B, YKT6, KDELR2, RASSF9, ERP29, SYNRG, OVGP1, RAB1A, RAB5A, BLOC1S5, FOLR2, TMED10,
RAB40B, SYNGR2, SEC24A, SYNGR1, PCSK1, PLIN3, MMP12, CD59, SLC18A2, TRAPPC4, AP1G1, STX12, SLC6A17, HLA-G, SYT13, MTMR2, HLA-DQA1, LMAN1, RAB8B, COPG2, SYNGR4, SEPTIN2, AP1S3, DYSF, HLA-B,
SLC35F1, RAB27A, COPA, YIPF2, TOR1A, SLC17A6, SLC35D3, IGF2R, DTNBP1, SEC31B, TMEM187, HLA-DRB5, RAB40C, CD55, SYT2, BDNF, ARCN1, CLCN3, CNIH1, SNAPIN, APBA1, PICALM, TMED9, EDN1, RAB3IP,
VTI1B, SYT1, MT3, RABEPK
